Organism: Mus musculus
Source: miEAA, GO Annotations indirect mature

microRNAs (22):
- mmu-miR-1187
- mmu-miR-1839-5p
- mmu-miR-196a-5p
- mmu-miR-196b-5p
- mmu-miR-297a-5p
- mmu-miR-297b-5p
- mmu-miR-297c-5p
- mmu-miR-329-3p
- mmu-miR-331-5p
- mmu-miR-344d-3p
- mmu-miR-344e-3p
- mmu-miR-362-3p
- mmu-miR-410-3p
- mmu-miR-466a-5p
- mmu-miR-466e-5p
- mmu-miR-466f-3p
- mmu-miR-466i-3p
- mmu-miR-466m-3p
- mmu-miR-466o-3p
- mmu-miR-466p-5p
- mmu-miR-467f
- mmu-miR-669f-3p

microRNA set: negative regulation of translational initiation in response to stress (GO:0032057)
